# protein import into peroxisome matrix, translocation

Organism: Gallus gallus
Source: Gene Ontology annotations
Aspect: biological process
Evidence codes: IBA biological aspect of ancestor; IEA electronic annotation

The process in which proteins are moved across the peroxisomal membrane into the matrix. It is likely that the peroxisome targeting sequence receptor remains associated with cargo proteins during translocation.

Genes annotated directly (5):
- PEX13 (peroxisomal biogenesis factor 13): involved in, IEA
- PEX14 (peroxisomal biogenesis factor 14): involved in, IEA
- PEX5 (peroxisomal biogenesis factor 5): involved in, IBA
- PEX5L (peroxisomal biogenesis factor 5 like): involved in, IBA
- PEX6 (peroxisomal biogenesis factor 6): involved in, IEA

Identifier: GO:0016561
Synonyms: peroxisome matrix protein import, translocation; protein translocation during peroxisome matrix protein import; protein translocation during protein import into peroxisome matrix; protein translocation during protein transport into peroxisome matrix; protein transport into peroxisome matrix, translocation
Parent terms: is a intracellular protein transmembrane transport; part of protein import into peroxisome matrix
